Organism: Mus musculus
Source: CellMarker 2.0
Tissue: Fetal skin
Condition: normal

Marker genes (3):
- Cd4 (CD4 antigen): experiment (PMID 32220890)
- CD45RA: experiment (PMID 32220890)
- CD8: experiment (PMID 32220890)

Cell type: T cell, Fetal skin
Cell Ontology: CL:0000084
Papers: αβγδ T cells play a vital role in fetal human skin development and immunity. Clinical cancer research : an official journal of the American Association for 2020 (PMID 32220890)
